Infiltrating Duct And Lobular Carcinoma
Homo sapiens, Harmonizome dataset DisGeNET Gene-Disease Associations

Link: https://www.disgenet.org/browser/0/1/0/C0334384
Set type: disease
Association: gene-disease associations curated from genetic association studies
Measurement: genetic association by data aggregation from genome-wide association and other genetic association studies

Genes (8):
LMNA, NOS1, NOS2, OTUD4, PGR, PRLR, SCGB3A1, SPDYA
